positive regulation of small intestinal transit
Rattus norvegicus, Gene Ontology annotations

Any process that increases the frequency, rate or extent of any small intestinal transit process, the migration of ingested material along the length of the small intestine.

Identifier: GO:0120058
Synonyms: positive regulation of small bowel transit; positive regulation of small intestine transit
Parent terms: is a positive regulation of digestive system process; is a regulation of small intestinal transit
Regulates: positively regulates small intestinal transit
Aspect: biological process
Evidence codes: IDA direct assay; IMP mutant phenotype

Genes annotated directly (2):
- Ghsr (growth hormone secretagogue receptor): involved in, IMP PMID:15890336; IMP PMID:21874246
- Ghrl (ghrelin and obestatin prepropeptide): involved in, IDA PMID:21874246
